Curated Gene Ontology annotations of one organism
Evidence codes: IDA direct assay

sodium channel inhibitor activity (molecular function, GO:0019871)
- C0HLN4 (Beta/delta/mu-theraphotoxin-Pv1): enables, IDA PMID:32218140

toxin activity (molecular function, GO:0090729)
- C0HLN4: enables, IDA PMID:32218140

extracellular region (cellular component, GO:0005576)
- C0HLN4: located in, IDA PMID:32218140

Organism: Poecilotheria vittata
